Organism: Homo sapiens
Source: Harmonizome dataset Pathway Commons Protein-Protein Interactions
Set type: interacting protein
Association: protein-protein associations from low-throughput or high-throughput protein-protein interaction data
Measurement: association by data aggregation

Genes (50):
PDZD2, NLRX1, SPATA31E1, MAX, ERBIN, DOCK7, IK, RIMS2, TUT4, SPEG, IKZF2, RAB11FIP5, XDH, RCOR3, RAB8A, CSPP1, ROBO2, IL4R, ARSB, PTPN14, KIF25, SDK1, AMOTL2, TTN, CAVIN1,
SEC31B, XYLT1, CAVIN3, HSPA8, PABIR2, LMNA, MYC, SCO2, CEP170, MLH3, ASPM, KNDC1, TUBA4A, NAV2, LRPPRC, LMO7, ATAD3B, NRXN3, CNMD, UBA52, IQCE, RIN3, MIPEP, SYTL4, MFGE8

Gene set: MICALL2
MICAL-like 2.  (NCBI Entrez Gene Database, 79778)
Link: http://www.ncbi.nlm.nih.gov/gene/79778
